# apoptotic process involved in morphogenesis

Organism: Bos taurus
Source: Gene Ontology annotations
Aspect: biological process
Evidence codes: IEA electronic annotation

Any apoptotic process that contributes to the shaping of an anatomical structure.

Genes annotated directly (2):
- PPP2R1B (protein phosphatase 2 scaffold subunit Abeta): involved in, IEA
- SCRIB (scribble planar cell polarity protein): involved in, IEA

Identifier: GO:0060561
Parent terms: is a apoptotic process involved in development; part of anatomical structure morphogenesis
